ZNF142 (zinc finger protein 142)
Homo sapiens, ChEA3 tissue library, upper GI

Content: genes co-expressed with the factor in samples of this tissue

Co-expressed genes (300):
EEF1A1P30, JSRP1, U40455.1, AC005189.6, RPS4XP4, RP11-341D18.6, FTH1P15, RP11-385J1.3, RPL7AP8, HNRNPA1P16, SLC67A1-AS, RPL12P10, CEMP1, PPIAP14, TNN, SETP9, GABRB1, RPL7P19, RP11-386M24.4, NOS3, ZBED10P, ZBED4, TAF5L, PLK5, RP11-267M23.6,
ZNF623, CBX2, AC002366.3, DNMT3B, LDLRAD4, GCN1, ABHD14B, RP11-57G10.1, CHPF2, ZNF624, IRAK1, CPSF4, WWC2, XPO6, RNPEPL1, PLS3, TP53TG5, RPS15AP11, GLRB, PCDHGB7, PITRM1, CHST15, CEP164, AC069513.1, EIF4EBP2,
EEF1A1P4, RPSAP70, PARP14, SRCAP, CHMP4B, RAI1, FAM199X, ULK3, FJX1, NPIPA2, GUSBP4, RALGDS, DHX38, RPL21P3, ZC3H7B, DLST, SUPT20HL2, AD000091.3, S1PR1, SPR, TMEM186, RP11-481A20.10, RPL5P3, IGF2R, MAT2A,
CLUH, EIF4G1, NUDT4B, NUDT4P2, SMG5, AC112229.1, CRTAC1, RP11-157K17.5, IGLV5-52, ILRUN, HSFX1, PLEC, IARS2, ZBTB1, AFG2B, CRYZP1, RP11-529F4.1, INTS9, ZNF438, FASN, MICALL1, ADGRF5P1, SEPTIN9, CORO1C, C17orf58,
POM121, EIF4G2, EEF2, CBLL1, PSKH1, EVA1A, POLR1A, SLC38A1, ATP2A2, TSSK6, NAA30, STARD7, TSSK4, ME1, PPAN-P2RY11, RAPGEF1, CCDC71, ANKRD27, NCKAP1, ZNF845, IQGAP1, NUP188, VN1R81P, GPD1L, CNOT1,
GTF3C4, UGT1A3, ARFGEF2, RP4-730K3.3, LAMA5, H4C9, VAV2, PRPF19, ABTB2, RP11-40H20.5, AEN, MYH9, DNHD1, NHSL3, MAPKAPK3, FBXW5, ACTN4, ANKRD52, ZFYVE19, RAVER1, WNT7B, SHKBP1, MTSS2, UGT1A2P, GTF2IP23,
RFXAP, ARHGEF11, NIPAL2, NDST1, MSN, MYO1E, GOLGA3, SENP3, PRPS1P2, TSSK5P, SEC16A, SACK1H, CS, BIVM-ERCC5, RAD21, ATL2, DBF4P1, AMBRA1, GPR75, PCNX3, PRPF8, TRRAP, RAB35, RPS6KA4, ATP5MF-PTCD1,
KIF1C, PIEZO1, GPT2, NACC1, FAM53A, GBA1, ZNF572, LRPPRC, RP11-598P20.3, RP11-504G3.4, RP4-734P14.4, NUTM2G, TAOK2, ALG1L6P, EDC4, RP11-766H1.1, RP11-274B21.4, KRT8P45, TEKTIP1, ITGB4, INTS1, ACACA, ARFGAP1, PLXNA1, TMPPE,
FLII, GANAB, PRKDC, MSRB1, EIF4A1, ABCA2, BLTP2, MTOR, ACTN1, PTPRF, TBC1D2, GAPDHP61, ZNF316, CTD-2010I16.1, IFRD2, EIF3C, UBE3C, MMP14, RNF123, WDR4, RAD18, PLCB3, MOGS, CENPB, GPR75-ASB3,
GTF2IP4, RUSF1, NECAB2, DDR1, RP11-381E24.1, NOL6, RPRD1B, ABHD16B, EPB41L1, FUBP3, MYBBP1A, CELSR2, MFN2, TIGD3, UBQLN1, CAPN2, HDLBP, ADGRG1, NSMF, DLG5, JAG1, HNRNPAB, MYOF, CDK2, ZNF768,
AHCY, GALNT14, GPR39, ALDOA, TMX2P1, CHD8, SLC7A1, AC090945.1, ERMP1, KLKP1, TRAPPC10, CEP170B, RP11-567M21.3, RP11-343C2.11, GBF1, LGALS3BP, DOK7, SND1, SPACA7, ZFP91, CDC42BPB, ANXA2P1, HCFC1, ARHGEF34P, P4HB,
POLR2A, RP11-262H14.5, IRX4, HSPA9, PSMD3, APH1A, RP11-797H7.1, HMMR, YWHAG, H2AC14, PIP5K1A, PRAG1, KLRG2, CAPN1, RAB11FIP1P1, BNC1, PKDREJ, DIAPH1, FLNA, AL109923.1, DYNC1H1, AGRN, KCNJ5-AS1, CHD4, ICMT
